Organism: Bos taurus
Source: Gene Ontology annotations
Aspect: biological process
Evidence codes: IBA biological aspect of ancestor; IEA electronic annotation; ISS sequence or structural similarity

Genes annotated directly (3):
- SLC2A13 (solute carrier family 2 member 13): involved in, IBA; IEA
- SLC5A11 (solute carrier family 5 member 11): involved in, ISS
- SLC5A3 (solute carrier family 5 member 3): involved in, IEA

GO term: myo-inositol transport
The directed movement of myo-inositol into, out of or within a cell, or between cells, by means of some agent such as a transporter or pore. Myo-inositol is 1,2,3,4,5/4,6-cyclohexanehexol, a growth factor for animals and microorganisms.
Identifier: GO:0015798
Synonyms: vitamin Bh transport
Parent terms: is a organic hydroxy compound transport
